Organism: Macaca mulatta
Source: Gene Ontology annotations
Aspect: cellular component
Evidence codes: IBA biological aspect of ancestor; IEA electronic annotation; ISS sequence or structural similarity

Genes annotated directly (1):
- CXADR (CXADR Ig-like cell adhesion molecule): is active in, IBA | located in, ISS

Genes annotated directly: located in, IEA (19):
PIK3CA SLC31A1 PGM5 DSC2 CTNNB1 ITGB6 SCN1A DSG2 ATP1B1 SCN4B GJA1 CTNNA1 GJA5 FHOD1 RANGRF TMEM65 JUP SCN5A DES

Genes annotated directly: is active in, IBA | located in, IEA (4):
CDH2, DSP, KCNA5, PKP2

Further genes annotated to more specific terms (4):
CTNNA3, ACTN1, SPTAN1, NRAP

GO term: intercalated disc
A complex cell-cell junction at which myofibrils terminate in cardiomyocytes; mediates mechanical and electrochemical integration between individual cardiomyocytes. The intercalated disc contains regions of tight mechanical attachment (fasciae adherentes and desmosomes) and electrical coupling (gap junctions) between adjacent cells.
Identifier: GO:0014704
Synonyms: intercalated disk
Parent terms: is a cell-cell contact zone
Child terms with annotated genes: fascia adherens (8)
